# SUSD1

Organism: Homo sapiens
Source: miEAA, miRTarBase mature

microRNAs (85):
hsa-miR-1-3p, hsa-miR-1193, hsa-miR-1273h-5p, hsa-miR-1294, hsa-miR-139-3p, hsa-miR-1470, hsa-miR-149-3p, hsa-miR-1827, hsa-miR-1910-3p, hsa-miR-2355-5p, hsa-miR-2467-3p, hsa-miR-25-5p, hsa-miR-30b-3p, hsa-miR-30c-1-3p, hsa-miR-30c-2-3p, hsa-miR-3120-5p, hsa-miR-3122, hsa-miR-3124-3p, hsa-miR-3160-3p, hsa-miR-3187-3p, hsa-miR-34b-3p, hsa-miR-3612, hsa-miR-3614-5p, hsa-miR-3663-5p, hsa-miR-3689a-3p,
hsa-miR-3689b-3p, hsa-miR-3689c, hsa-miR-370-5p, hsa-miR-377-5p, hsa-miR-3913-5p, hsa-miR-4257, hsa-miR-4435, hsa-miR-4487, hsa-miR-450a-1-3p, hsa-miR-4635, hsa-miR-4643, hsa-miR-4649-3p, hsa-miR-4667-3p, hsa-miR-4701-5p, hsa-miR-4716-5p, hsa-miR-4717-3p, hsa-miR-4722-5p, hsa-miR-4728-5p, hsa-miR-4755-3p, hsa-miR-4768-3p, hsa-miR-4781-3p, hsa-miR-483-5p, hsa-miR-5091, hsa-miR-511-5p, hsa-miR-548s,
hsa-miR-558, hsa-miR-5699-3p, hsa-miR-588, hsa-miR-6086, hsa-miR-6131, hsa-miR-642a-5p, hsa-miR-650, hsa-miR-6500-3p, hsa-miR-6511a-5p, hsa-miR-6513-5p, hsa-miR-665, hsa-miR-6767-3p, hsa-miR-6779-5p, hsa-miR-6780a-5p, hsa-miR-6785-5p, hsa-miR-6788-3p, hsa-miR-6788-5p, hsa-miR-6799-5p, hsa-miR-6808-5p, hsa-miR-6819-3p, hsa-miR-6830-3p, hsa-miR-6868-3p, hsa-miR-6873-3p, hsa-miR-6877-3p, hsa-miR-6883-5p,
hsa-miR-6888-3p, hsa-miR-6893-5p, hsa-miR-6894-5p, hsa-miR-7106-5p, hsa-miR-7109-3p, hsa-miR-7160-5p, hsa-miR-766-3p, hsa-miR-887-5p, hsa-miR-940, hsa-miR-942-3p
